septin cytoskeleton organization
Candida tropicalis MYA-3404, Gene Ontology annotations

A process that is carried out at the cellular level which results in the assembly, arrangement of constituent parts, or disassembly of cytoskeletal structures comprising septin complexes and their associated proteins.

Identifier: GO:0032185
Synonyms: septin cytoskeleton organisation
Parent terms: is a cytoskeleton organization
Child terms with annotated genes: septin ring organization (7)
Aspect: biological process
Evidence codes: IEA electronic annotation

Genes annotated directly (1):
- SUR7 (Sur7p): acts upstream of or within, IEA

Further genes annotated to more specific terms (7):
CDC12, GIN4, CDC11, RSR1, CDC10, PPH21, TPD3
